sweat gland disease
Homo sapiens, DISEASES (Jensen lab), knowledge channel; confidence from 1 to 5

A skin disease located in the sweat glands.

Identifier: DOID:1383
Synonyms: sweat gland diseases
Parent terms: is a skin disease
Child terms with annotated genes: hypohidrosis (6); hidradenitis (3); Hyperhidrosis (3)

Genes annotated directly (3):
- NCSTN (nicastrin): confidence 5, MedlinePlus
- PSEN1 (presenilin 1): confidence 5, MedlinePlus
- PSENEN (presenilin enhancer, gamma-secretase subunit): confidence 5, MedlinePlus

Further genes annotated to more specific terms (9):
EDARADD CA12 NFKBIA IKBKG CLCF1 EDA CRLF1 EDAR WNT10A
